Organism: Homo sapiens
Source: Harmonizome dataset Reactome Pathways 2024
Set type: pathway
Association: protein-pathway associations from curated pathways
Measurement: association by literature curation

Genes (26):
UGT2B7, UGT2B17, UGT2B28, UGT3A1, UXS1, UGT2B15, UGDH, UGT1A5, UGT1A6, UGT1A10, ABHD10, UGT1A1, UGT2A1, SLC35D1, UGT1A7, UGT3A2, UGT2B10, SLC35D2, UGT1A8, UGT1A9, UGT1A4, UGT2A3, UGT1A3, UGT2B11, UGP2,
UGT2B4

Gene list: Glucuronidation
Link: https://reactome.org/PathwayBrowser/#/R-HSA-156588
